Set: Abnormal Motor Learning MP:0002804
Species: Mus musculus
Database: Enrichr library MGI Mammalian Phenotype Level 4 2024
Set type: genes associated with a phenotype
Resource: http://www.informatics.jax.org/

Genes (60):
Adck2 Als2 Apod Arhgap44 Arl6ip5 Atg4b Atm Bcl2l2 C1ql1 Ca8 Cdc42ep4 Cers1 Chrna4 Cntnap3 Ddc Dock3 Dscam Fa2h Foxp2 Gjc2 Gpr37l1 Gpr88 Grid2 Grm4 Hcn1
Hspb2 Htt Ip6k3 Kcnt1 Mapt Mecp2 Mid1 Neu2 Nqo2 Nrcam Nrxn1 Park7 Pcp4 Pex5l Phyhipl Pitx3 Plat Rab39b Rac3 Rora Shank3 Slc24a2 Slc24a3 Slc6a8 Src
Srcin1 Sst Stau2 Trappc9 Tspan6 Ube3a Unc13c Vim Zdhhc13 Zfyve26
